Organism: Homo sapiens
Source: ChEA3 tissue library, skin
Content: genes co-expressed with the factor in samples of this tissue

Co-expressed genes (300):
PDE11A LLNLF-187D8.1 HNF1B SIX3 CRB1 AMER3 SLC26A4 RPS2P45 RP4-569D19.5 MS4A10 PCDHB1 RPS3AP46 HIF3A ZNF333 SPATA4 SHOX ARID3A RP5-994D16.11 DPP6 CNR2 HMGN1P14 CNDP1 GDPGP1 HTATSF1P1 KIAA1210
SULT1A1 SCUBE1 LRRC4C LRRC37A CDKL1 MYO3B MIR9-1HG SLC25A48 PPM1N TRIM72 BTBD7P1 ADRB1 ZNF578 RSRC1 CACNA1A FAM110D PPIL6 RP11-44M6.3 PCNX2 ARHGAP44 ZNF66 SLC60A2P1 GCM1 CACNA1E RP11-350G24.2
AFMID CTC1 MMACHC SYT12 RP11-475F14.1 RP11-586K12.7 EFR3B USP9YP18 IGHD2OR15-2A IGHD2OR15-2B TSPY14P RP11-677O4.5 CTC-281M20.3 RP11-856M7.7 GU182338.2 UBDP1 RP11-5C23.4 IGHVIII-67-3 CTD-3093M3.1 RP4-655C5.7 RP11-726G23.8 RP11-598G2.1 CTD-3216D2.4 IGHVIII-26-1 RP11-413N13.1
IGHVIII-25-1 RP11-468N14.8 REXO1L9P RP11-395E19.5 SLC25A1P2 RP11-586K12.5 AC010518.3 ELOCP12 ELOCP6 IGHVII-67-1 RP11-529J17.5 RP11-1437A8.2 LA16C-2F2.5 AC005042.1 AC006499.9 AC008622.1 AC009121.1 AC011380.1 AC012363.1 AC016734.1 AC018902.1 AC022210.1 AC026449.1 AC055866.1 AC063956.1
AC063956.2 AC069499.1 AC073130.2 AC104581.1 AC105009.1 AL138751.1 AL158839.1 AL162426.1 AL356135.1 AP001888.1 CH17-184J24.2 CH17-184J24.3 CH17-184J24.4 CH17-220P3.1 CH17-220P3.2 CH17-220P3.3 CR759815.1 CR847794.1 CT476828.15 CT476828.7 CT476828.8 GU182339.6 GU182343.5 GU182351.11 GU182354.3
GU182354.5 GU182358.3 IGHD1-1 IGHD1-14 IGHD1-20 IGHD1-26 IGHD1-7 IGHD1OR15-1A IGHD1OR15-1B IGHD2-21 IGHD4-11 IGHD4-17 IGHD4-23 IGHD4-4 IGHD4OR15-4A IGHD4OR15-4B IGHD5-12 IGHD5-18 IGHD5-24 IGHD5-5 IGHD5OR15-5A IGHD5OR15-5B IGHD6-13 IGHD6-19 IGHD6-25
IGHD6-6 IGHD7-27 IGHV1OR16-2 IGHVIII-22-2 REXO1L10P RP1-66C13.2 RP11-145M9.2 RP11-147B8.3 RP11-157B13.10 RP11-23E10.5 RP11-324E6.8 RP11-32B5.4 RP11-483E23.12 RP11-536P16.11 RP6-166C19.17 RP6-166C19.18 RP6-166C19.20 RP6-166C19.23 SPDYE13 TRBD1 TRDD1 TRDD2 TRDD3 USP9YP24 VN1R105P
WI2-1043J20.1 XXBAC-BCX105G6.11 NMTRS-TGA3-1 CTD-2057D4.2 IGHD3OR15-3A IGHD3OR15-3B RP11-76H14.5 RP11-147B8.2 USP9YP16 TRIM60P10Y NUP210P2 DNAJC19P2 AC008641.1 RP11-5K16.3 IGLVVII-41-1 ELOCP10 ELOCP34 LL22NC03-102D1.16 IGLV3-31 RP1-81D8.6 AL049872.1 RAB9AP5 RP11-373F14.1 DOK2 GU182352.6
USP9YP33 RP11-536C10.17 AC006445.1 TRAPPC2P8 KRT18P53 GU182343.7 IGHVIII-67-2 AC010518.2 IGLVI-42 RP11-536C10.22 TSPY23P AC009892.2 WI2-2221J1.1 CH17-223I5.10 USP9YP35 TSPY16P RP11-27G13.5 EMX2 IGHVII-65-1 GNG5P1 GU182353.5 IGHVIII-5-1 AC137675.1 RP11-373F14.2 LA16C-60G3.5
AC017019.1 AC098784.1 AC007967.2 AC005176.3 AC097463.2 XXBAC-B33L19.10 RP11-144A16.5 RPS28P1 RP11-284H12.1 TSPY24P RP1-37N7.7 AC010154.2 AC126407.1 RP11-390C19.1 AC137527.2 RP4-608O15.4 AL135842.1 RP11-317O24.3 CRYGGP PNPLA4P1 RP11-1118M6.2 KRTAP9-10P MRPS18BP1 RP11-269M20.2 RP1-207H1.2
RP4-562D20.2 RP11-507A3.1 YWHAEP2 IGHVII-53-1 USP9YP23 RP11-139F9.1 RP11-272G22.1 AL133475.1 USP9YP12 RP11-32D4.1 RP11-192I24.1 RP11-548K12.11 SUZ12P1 RP11-370P15.1 CT476828.1 CT476828.10 CT476828.12 CT476828.13 CT476828.14 CT476828.16 CT476828.17 CT476828.18 CT476828.19 CT476828.2 CT476828.23
CT476828.24 CT476828.25 CT476828.3 CT476828.4 CT476828.6 CT476828.9 RP6-14C6.3 IGHVIII-47-1 ELOCP9 RP11-429G17.2 RP5-1114G22.1 RP11-483E23.10 RP11-148O7.2 DBET RP11-483E23.5 IGHV3-50 ELOCP13 HSFY7P HSFY8P RP11-536C10.15 IGHVII-40-1 IGHVII-62-1 RP11-183E24.1 RBMY1KP TRDJ1

Transcription factor: ZNF280B (zinc finger protein 280B)
